# osteogenesis imperfecta type 12

Organism: Caenorhabditis elegans
Source: Alliance of Genome Resources disease annotations
Evidence codes: IEA electronic annotation

An osteogenesis imperfecta that has material basis in mutation in the SP7 gene on chromosome 12q13.

Associated genes (1):
- sptf-1 (Specificity protein transcription factor 1): implicated via orthology, IEA based on SP7 (Hsa)

Identifier: DOID:0110348
Synonyms: OI12; OI, TYPE XII; Osteogenesis Imperfecta, Type XII
Parent terms: is a autosomal recessive disease; is a osteogenesis imperfecta
